GO term: lysophosphatidic acid phosphatase activity
Species: Danio rerio
Database: Gene Ontology annotations
Description: Catalysis of the reaction: lysophosphatidic acid + H2O = phosphate + monoacylglycerol.
Identifier: GO:0052642
Synonyms: 1-acyl-sn-glycerol 3-phosphatase activity; 2-lysophosphatidate phosphatase activity; LPA phosphatase activity; lysophosphatidate phosphatase activity
Parent terms: is a phosphatase activity
Aspect: molecular function
Evidence codes: IEA electronic annotation; ISS sequence or structural similarity

Genes annotated directly (1):
- plpp1a (phospholipid phosphatase 1a): enables, IEA

Shown not to apply (1):
- plppr1 (phospholipid phosphatase related 1): enables, ISS
